microRNA set: double-stranded telomeric DNA binding (GO:0003691)
Species: Homo sapiens
Database: miEAA, GO Annotations indirect mature

microRNAs (429):
hsa-miR-505-3p, hsa-miR-608, hsa-miR-506-5p, hsa-miR-6830-5p, hsa-miR-23a-3p, hsa-miR-371b-5p, hsa-miR-548ay-5p, hsa-miR-1248, hsa-miR-6842-3p, hsa-miR-6086, hsa-miR-548am-5p, hsa-miR-526b-5p, hsa-miR-149-3p, hsa-miR-6499-3p, hsa-miR-7702, hsa-miR-485-3p, hsa-miR-6720-5p, hsa-miR-1252-3p, hsa-miR-342-3p, hsa-miR-3689c, hsa-miR-4640-5p, hsa-miR-548l, hsa-miR-4487, hsa-miR-6076, hsa-miR-2355-5p,
hsa-miR-30b-3p, hsa-miR-203b-3p, hsa-miR-361-5p, hsa-miR-6729-3p, hsa-miR-193b-3p, hsa-miR-4726-5p, hsa-miR-548ad-5p, hsa-miR-4789-5p, hsa-miR-4728-5p, hsa-miR-520a-3p, hsa-miR-302d-3p, hsa-miR-548au-5p, hsa-miR-6762-3p, hsa-miR-181b-5p, hsa-miR-889-3p, hsa-miR-1226-5p, hsa-miR-1225-3p, hsa-miR-6715b-5p, hsa-miR-4496, hsa-miR-6833-3p, hsa-miR-15b-5p, hsa-miR-3667-5p, hsa-miR-455-3p, hsa-miR-650, hsa-miR-8054,
hsa-miR-4635, hsa-miR-106a-5p, hsa-miR-1245a, hsa-miR-548az-5p, hsa-miR-17-5p, hsa-miR-183-3p, hsa-miR-504-3p, hsa-miR-122-5p, hsa-miR-6746-5p, hsa-miR-665, hsa-miR-3120-3p, hsa-miR-4666b, hsa-miR-302b-5p, hsa-miR-130b-5p, hsa-miR-335-3p, hsa-miR-5692a, hsa-miR-6762-5p, hsa-miR-758-5p, hsa-miR-548j-5p, hsa-miR-625-3p, hsa-miR-615-3p, hsa-miR-484, hsa-miR-766-5p, hsa-miR-222-3p, hsa-miR-31-5p,
hsa-miR-5701, hsa-miR-4678, hsa-miR-6884-5p, hsa-miR-4692, hsa-miR-3200-3p, hsa-miR-4639-3p, hsa-miR-7703, hsa-miR-6813-3p, hsa-miR-1238-3p, hsa-miR-26b-5p, hsa-miR-6776-5p, hsa-miR-7153-3p, hsa-miR-4301, hsa-miR-548c-5p, hsa-miR-6832-3p, hsa-miR-448, hsa-miR-548h-3p, hsa-miR-4524b-3p, hsa-miR-3652, hsa-miR-1910-3p, hsa-miR-2681-5p, hsa-miR-661, hsa-miR-940, hsa-miR-6830-3p, hsa-miR-4430,
hsa-miR-802, hsa-miR-5688, hsa-miR-196a-3p, hsa-miR-130a-3p, hsa-miR-6511a-5p, hsa-miR-6892-3p, hsa-miR-301b-3p, hsa-miR-623, hsa-miR-5093, hsa-miR-4796-3p, hsa-miR-656-3p, hsa-miR-188-3p, hsa-miR-6742-3p, hsa-miR-7106-5p, hsa-miR-135a-3p, hsa-miR-216b-3p, hsa-miR-580-5p, hsa-miR-100-5p, hsa-miR-221-3p, hsa-miR-1260b, hsa-miR-1304-3p, hsa-miR-548y, hsa-miR-6867-5p, hsa-miR-6860, hsa-miR-1185-2-3p,
hsa-miR-124-3p, hsa-miR-6779-5p, hsa-miR-3609, hsa-miR-301a-3p, hsa-miR-548ap-5p, hsa-miR-651-3p, hsa-miR-545-3p, hsa-miR-139-3p, hsa-miR-8079, hsa-miR-548d-3p, hsa-miR-567, hsa-miR-7-1-3p, hsa-miR-6773-3p, hsa-miR-6797-3p, hsa-miR-877-3p, hsa-miR-27a-3p, hsa-miR-544a, hsa-miR-5580-3p, hsa-miR-6782-5p, hsa-miR-371a-5p, hsa-miR-106a-3p, hsa-miR-3689a-3p, hsa-miR-526b-3p, hsa-miR-128-3p, hsa-miR-6845-5p,
hsa-miR-99a-5p, hsa-miR-6738-5p, hsa-miR-185-5p, hsa-miR-3192-5p, hsa-miR-378a-5p, hsa-miR-3150b-3p, hsa-miR-302d-5p, hsa-miR-1277-5p, hsa-miR-520g-3p, hsa-miR-3155a, hsa-miR-331-5p, hsa-miR-7158-3p, hsa-miR-584-5p, hsa-miR-6841-3p, hsa-miR-103a-3p, hsa-miR-4269, hsa-miR-7161-5p, hsa-miR-4257, hsa-miR-218-5p, hsa-miR-1233-5p, hsa-miR-670-3p, hsa-miR-4278, hsa-miR-92a-2-5p, hsa-miR-16-5p, hsa-miR-20b-5p,
hsa-miR-483-3p, hsa-miR-381-3p, hsa-miR-4252, hsa-miR-6778-5p, hsa-miR-548as-5p, hsa-miR-423-3p, hsa-miR-1247-3p, hsa-miR-6808-5p, hsa-miR-520c-3p, hsa-miR-767-5p, hsa-miR-93-5p, hsa-miR-764, hsa-miR-6888-3p, hsa-miR-107, hsa-miR-15a-5p, hsa-miR-302c-3p, hsa-miR-4261, hsa-miR-6510-3p, hsa-miR-520h, hsa-miR-6888-5p, hsa-miR-3681-3p, hsa-miR-519d-3p, hsa-miR-597-5p, hsa-miR-7977, hsa-miR-373-5p,
hsa-miR-6764-5p, hsa-miR-195-5p, hsa-miR-4446-3p, hsa-miR-98-3p, hsa-miR-4789-3p, hsa-miR-6794-3p, hsa-miR-5700, hsa-miR-495-3p, hsa-miR-372-5p, hsa-miR-1293, hsa-miR-5088-5p, hsa-miR-548w, hsa-miR-548h-5p, hsa-miR-559, hsa-miR-548aj-3p, hsa-miR-548d-5p, hsa-miR-647, hsa-miR-548i, hsa-miR-654-5p, hsa-miR-485-5p, hsa-miR-6883-5p, hsa-miR-3187-5p, hsa-miR-935, hsa-miR-3156-3p, hsa-miR-423-5p,
hsa-miR-548b-5p, hsa-miR-7160-5p, hsa-miR-548c-3p, hsa-miR-520e-3p, hsa-miR-92b-3p, hsa-miR-302b-3p, hsa-miR-4726-3p, hsa-miR-548bb-3p, hsa-miR-548ah-5p, hsa-miR-125a-3p, hsa-miR-5088-3p, hsa-miR-548o-5p, hsa-miR-561-5p, hsa-miR-4784, hsa-miR-6849-3p, hsa-miR-1915-3p, hsa-miR-548z, hsa-miR-4651, hsa-miR-6846-5p, hsa-miR-1296-5p, hsa-miR-5197-5p, hsa-miR-4722-5p, hsa-miR-548ak, hsa-miR-130b-3p, hsa-miR-3184-5p,
hsa-miR-6893-5p, hsa-miR-6848-5p, hsa-miR-377-5p, hsa-miR-2682-5p, hsa-miR-129-5p, hsa-miR-192-5p, hsa-miR-4680-5p, hsa-miR-548u, hsa-miR-454-3p, hsa-miR-612, hsa-miR-4643, hsa-miR-604, hsa-miR-4433a-3p, hsa-miR-215-3p, hsa-miR-92a-3p, hsa-miR-572, hsa-miR-6790-3p, hsa-miR-8087, hsa-miR-520b-3p, hsa-miR-3927-5p, hsa-miR-21-5p, hsa-miR-548k, hsa-miR-6785-5p, hsa-miR-183-5p, hsa-miR-300,
hsa-miR-331-3p, hsa-miR-548n, hsa-miR-218-2-3p, hsa-miR-4483, hsa-miR-4666a-3p, hsa-miR-6824-5p, hsa-miR-4768-5p, hsa-miR-1197, hsa-miR-548v, hsa-miR-4522, hsa-miR-939-3p, hsa-miR-7851-3p, hsa-miR-3124-3p, hsa-miR-7113-5p, hsa-let-7e-5p, hsa-miR-4689, hsa-miR-3158-3p, hsa-miR-297, hsa-miR-223-5p, hsa-miR-5189-5p, hsa-miR-6128, hsa-miR-4742-5p, hsa-miR-548bb-5p, hsa-miR-3934-5p, hsa-miR-1285-3p,
hsa-miR-6134, hsa-miR-302e, hsa-miR-4793-3p, hsa-miR-6890-3p, hsa-miR-4528, hsa-miR-4295, hsa-miR-1914-3p, hsa-miR-659-3p, hsa-miR-3160-5p, hsa-miR-3612, hsa-miR-4501, hsa-miR-548t-5p, hsa-miR-4727-5p, hsa-miR-593-5p, hsa-miR-4753-3p, hsa-miR-3163, hsa-miR-449c-5p, hsa-miR-6884-3p, hsa-miR-6782-3p, hsa-miR-4769-3p, hsa-miR-6734-5p, hsa-miR-766-3p, hsa-miR-548ac, hsa-miR-7162-3p, hsa-miR-511-5p,
hsa-miR-6780a-5p, hsa-let-7b-3p, hsa-miR-3689b-3p, hsa-miR-548j-3p, hsa-miR-324-3p, hsa-miR-302a-3p, hsa-miR-335-5p, hsa-miR-548ab, hsa-miR-511-3p, hsa-miR-216a-3p, hsa-miR-2909, hsa-miR-2115-3p, hsa-miR-326, hsa-miR-3973, hsa-miR-548x-3p, hsa-miR-7-2-3p, hsa-miR-6817-5p, hsa-miR-3940-3p, hsa-miR-3666, hsa-miR-628-3p, hsa-miR-6512-3p, hsa-miR-6506-3p, hsa-miR-3120-5p, hsa-miR-548ah-3p, hsa-miR-548ae-5p,
hsa-miR-6799-5p, hsa-miR-1185-1-3p, hsa-miR-558, hsa-miR-5194, hsa-miR-27b-3p, hsa-miR-1279, hsa-miR-1228-5p, hsa-miR-6516-5p, hsa-miR-6834-5p, hsa-miR-187-5p, hsa-miR-542-3p, hsa-miR-7-5p, hsa-miR-5584-5p, hsa-miR-30c-1-3p, hsa-miR-3135b, hsa-miR-5011-5p, hsa-miR-4514, hsa-miR-155-5p, hsa-miR-8062, hsa-miR-541-3p, hsa-miR-3155b, hsa-let-7f-2-3p, hsa-miR-545-5p, hsa-miR-1827, hsa-miR-29b-2-5p,
hsa-miR-548a-5p, hsa-miR-466, hsa-miR-1233-3p, hsa-let-7f-1-3p, hsa-miR-6789-5p, hsa-miR-3664-5p, hsa-miR-96-5p, hsa-miR-3923, hsa-miR-3160-3p, hsa-miR-6840-3p, hsa-miR-27a-5p, hsa-miR-346, hsa-miR-3929, hsa-let-7a-3p, hsa-miR-6817-3p, hsa-miR-548ar-5p, hsa-miR-4649-3p, hsa-miR-1273h-5p, hsa-miR-490-3p, hsa-miR-520d-3p, hsa-miR-2467-3p, hsa-miR-29b-1-5p, hsa-miR-941, hsa-miR-1324, hsa-miR-548aq-3p,
hsa-miR-548ae-3p, hsa-miR-4683, hsa-miR-548av-5p, hsa-miR-1182, hsa-miR-892c-5p, hsa-miR-34b-5p, hsa-miR-4724-3p, hsa-miR-4768-3p, hsa-miR-20a-5p, hsa-miR-4478, hsa-miR-6805-5p, hsa-miR-6821-3p, hsa-miR-508-5p, hsa-miR-548aq-5p, hsa-miR-5011-3p, hsa-miR-7854-3p, hsa-miR-548am-3p, hsa-miR-190a-3p, hsa-miR-4311, hsa-miR-6858-5p, hsa-miR-373-3p, hsa-miR-6809-3p, hsa-miR-671-5p, hsa-miR-1260a, hsa-miR-616-5p,
hsa-miR-4721, hsa-miR-106b-5p, hsa-miR-372-3p, hsa-miR-539-3p
